Organism: Rattus norvegicus
Source: Rat Genome Database, Mammalian Phenotype annotations

Genes whose perturbation gives this phenotype (2):
- F8 (coagulation factor VIII): PMID:24931420
- Gla (galactosidase, alpha): PMID:29979634

Phenotype: decreased circulating total protein level
total circulating protein level below the normal range
Identifier: MP:0005567
Synonyms: hypoproteinemia; reduced circulating total protein level
Parent terms: is a abnormal circulating total protein level; is a decreased circulating protein level
